Set: PC(P-18:1(11Z)/20:4(5Z,8Z,11Z,14Z))
Species: Homo sapiens
Database: Harmonizome dataset HMDB Metabolites of Enzymes
Link: http://www.hmdb.ca/metabolites/HMDB11286
Set type: metabolite
Association: protein-metabolite associations by manual literature curation
Measurement: association by literature curation

Genes (72):
ABCB4 APOA5 ARFGAP1 ATP10A ATP10B ATP10D ATP11A ATP11B ATP11C ATP8A1 ATP8A2 ATP8B1 ATP8B2 ATP8B3 ATP8B4 ATP9A BDH1 CEPT1 CHKA CHPT1 LCAT LPCAT1 LPCAT2 LPCAT3 LRAT
MOGAT2 PCTP PCYT1A PCYT1B PEBP1 PEBP4 PEMT PITPNA PITPNB PITPNM1 PITPNM2 PITPNM3 PLA2G10 PLA2G12A PLA2G1B PLA2G2A PLA2G2C PLA2G2D PLA2G2E PLA2G2F PLA2G3 PLA2G4A PLA2G4B PLA2G4C PLA2G4D
PLA2G4E PLA2G4F PLA2G5 PLA2G6 PLB1 PLCD3 PLD1 PLD2 PLD3 PLD4 PLD6 PLSCR1 PLSCR2 PLSCR3 PLSCR4 PLSCR5 PLTP PNPLA6 PTDSS1 SCGB1A1 SGMS1 SGMS2
